Organism: Drosophila melanogaster
Source: FlyEnrichr library GO Biological Process GeneRIF Predicted zscore
Set type: genes predicted for the term from their co-expression with genes already linked to it

Genes (44):
- Lpin (Lipin)
- rhea (rhea)
- RhoGEF2 (Rho guanine nucleotide exchange factor 2)
- PAPLA1 (Phosphatidic Acid Phospholipase A1)
- scrib (scribble)
- Wdr62 (WD repeat domain 62)
- tay (tay bridge)
- Hnf4 (Hepatocyte nuclear factor 4)
- siz (schizo)
- Sec16 (Secretory 16)
- Bruce (BIR repeat containing ubiquitin-conjugating enzyme)
- Slik (Sterile20-like kinase)
- Or92a (Odorant receptor 92a)
- Dab (Disabled)
- Als2 (Amyotrophic lateral sclerosis 2)
- shn (schnurri)
- Snmp1 (Sensory neuron membrane protein 1)
- Pi4KIIIalpha (Phosphatidylinositol 4-kinase III alpha)
- egl (egalitarian)
- Amph (Amphiphysin)
- Mctp (Multiple C2 domain and transmembrane region protein)
- Lrrk (Leucine-rich repeat kinase)
- Sik3 (Salt-inducible kinase 3)
- Dif (Dorsal-related immunity factor)
- Obp69a (Odorant-binding protein 69a)
- tud (tudor)
- Dys (Dystrophin)
- par-1 (par-1)
- poe (purity of essence)
- Itpr (Inositol 1,4,5,-trisphosphate receptor)
- mask (multiple ankyrin repeats single KH domain)
- Rbcn-3A (Rabconnectin-3A)
- Mbs (Myosin binding subunit)
- Or47b (Odorant receptor 47b)
- Lk6 (Lk6 kinase)
- sima (similar)
- Nf1 (Neurofibromin 1)
- Mhcl (Myosin heavy chain-like)
- Mical (Molecule interacting with CasL)
- Hcs (Holocarboxylase synthetase)
- anchor (anchor)
- shot (short stop)
- Pkn (Protein kinase N)
- rno (rhinoceros)

Gene list: response to metal ion (GO:0010038)
